Organism: Mus musculus
Source: MSigDB 2026.2.Mm, Mammalian Phenotype Ontology

Members (20):
Dok7, Htra2, Scn1a, Khdrbs2, Slc12a6, Snap25, Mecp2, Slc12a5, Trpv4, Inpp4a, Lgi1, Adgrg6, Scn4a, Ins2, Gba1, Pgam5, Map6, Ddc, Drd2, Vamp1

Gene set: MP_AKINESIA
acquired absence of voluntary movement or loss of the ability to move such as temporary or prolonged paralysis or freezing in place
Exact source: MP:0002690
